Relations of Homo sapiens GFI1B in curated interaction databases, through Pathway Commons

GFI1B interacts with ACTN1 (IntAct/BioGRID/HPRD) [PMID 16713569]; AGRN (IntAct/BioGRID) [PMID 16713569]; AJUBA (IntAct/BioGRID/HPRD) [PMID 16713569]; ANKS3 (IntAct/BioGRID/HPRD) [PMID 16713569]; ARL6IP5 (HPRD) [PMID 16713569]; ATXN2 (IntAct/BioGRID/HPRD) [PMID 16713569]; BABAM2 (IntAct/BioGRID/HPRD) [PMID 16713569]; BECN1 (IntAct/BioGRID/HPRD) [PMID 16713569]; BEGAIN (IntAct/BioGRID/HPRD) [PMID 16713569]; BEND5 (IntAct/BioGRID/HPRD) [PMID 16713569]; BRCA1 (IntAct/BioGRID/HPRD) [PMID 16713569]; CBFA2T3 (BioGRID) [PMID 26593974]; CCDC136 (IntAct/BioGRID) [PMID 16713569]; CCDC85B (IntAct/BioGRID/HPRD) [PMID 16713569]; CENPB (IntAct/BioGRID/HPRD) [PMID 16713569]; CENPJ (IntAct/BioGRID/HPRD) [PMID 16713569]; CITED2 (HPRD) [PMID 16713569]; COPS5 (IntAct/BioGRID/HPRD) [PMID 16713569]; DNAJA3 (IntAct/BioGRID/HPRD) [PMID 16713569]; DTNA (IntAct/BioGRID/HPRD) [PMID 16713569]; DZANK1 (IntAct/BioGRID/HPRD) [PMID 16713569]; EFEMP1 (IntAct/BioGRID/HPRD) [PMID 16713569]; EFEMP2 (IntAct/BioGRID/HPRD) [PMID 16713569]; EGFL7 (IntAct/BioGRID/HPRD) [PMID 16713569]; EHMT2 (BioGRID) [PMID 16688220].
GFI1B interacts with FBLN1 (IntAct/BioGRID/HPRD) [PMID 16713569]; FBLN5 (IntAct/BioGRID/HPRD) [PMID 16713569]; GPAT4 (BioGRID/HPRD) [PMID 16713569]; GRIP2 (IntAct/BioGRID) [PMID 16713569]; GRN (IntAct/BioGRID/HPRD) [PMID 16713569]; HDAC2 (BioGRID) [PMID 17707228]; HECW1 (IntAct/BioGRID/HPRD) [PMID 16713569]; HGS (IntAct/BioGRID/HPRD) [PMID 16713569]; HNRNPK (IntAct/BioGRID/HPRD) [PMID 16713569]; HSPG2 (IntAct/BioGRID/HPRD) [PMID 16713569]; IFFO1 (IntAct/BioGRID/HPRD) [PMID 16713569]; IL17F (IntAct) [PMID 33179750]; JAG2 (IntAct/BioGRID/HPRD) [PMID 16713569]; KALRN (IntAct/BioGRID/HPRD) [PMID 16713569]; KDM1A (BioGRID) [PMID 17707228, 28667074]; KIF17 (IntAct/BioGRID) [PMID 16713569]; LAMB1 (IntAct/BioGRID/HPRD) [PMID 16713569]; LTBP4 (IntAct/BioGRID/HPRD) [PMID 16713569]; LZTS2 (IntAct/BioGRID/HPRD) [PMID 16713569]; MATR3 (IntAct/BioGRID/HPRD) [PMID 16713569]; MEGF6 (IntAct/BioGRID/HPRD) [PMID 16713569]; MEGF8 (IntAct/BioGRID) [PMID 16713569]; MID2 (IntAct/BioGRID/HPRD) [PMID 16713569]; MON1A (IntAct/BioGRID/HPRD) [PMID 16713569]; MYH14 (IntAct/BioGRID/HPRD) [PMID 16713569].
GFI1B interacts with NELL1 (IntAct/BioGRID/HPRD) [PMID 16713569]; NELL2 (IntAct/BioGRID/HPRD) [PMID 16713569]; NOTCH1 (IntAct/BioGRID/HPRD) [PMID 16713569]; NR2C2 (BioGRID) [PMID 30463901]; NSMF (IntAct/BioGRID/HPRD) [PMID 16713569]; NXF1 (HPRD) [PMID 16713569]; PDE4DIP (BioGRID) [PMID 16713569]; PDLIM5 (IntAct/BioGRID/HPRD) [PMID 16713569]; PDZD4 (IntAct/BioGRID/HPRD) [PMID 16713569]; PHC2 (IntAct/BioGRID/HPRD) [PMID 16713569]; PICK1 (IntAct/BioGRID/HPRD) [PMID 16713569]; POLR1H (IntAct/BioGRID/HPRD) [PMID 16713569]; PROKR1 (HPRD) [PMID 16713569]; PSMA3 (IntAct/BioGRID/HPRD) [PMID 16713569]; RAB11FIP4 (IntAct/BioGRID/HPRD) [PMID 16713569]; RCHY1 (IntAct/BioGRID/HPRD) [PMID 16713569]; RCOR1 (BioGRID) [PMID 17707228]; RINT1 (IntAct/BioGRID/HPRD) [PMID 16713569]; RNF31 (IntAct/BioGRID/HPRD) [PMID 16713569]; RUNDC3A (IntAct/BioGRID/HPRD) [PMID 16713569]; SUV39H1 (BioGRID) [PMID 16688220]; SYCP2 (HPRD) [PMID 16713569]; TAF1 (IntAct/BioGRID/HPRD) [PMID 16713569]; TLE5 (IntAct/BioGRID/HPRD) [PMID 16713569]; TMF1 (IntAct/BioGRID/HPRD) [PMID 16713569].
GFI1B interacts with TNFSF4 (IntAct) [PMID 33179750]; TNS2 (IntAct/BioGRID/HPRD) [PMID 16713569]; TRAF1 (IntAct/BioGRID/HPRD) [PMID 16713569]; TRIM27 (IntAct/BioGRID/HPRD) [PMID 16713569]; TRIP6 (IntAct/BioGRID/HPRD) [PMID 16713569]; TSPYL2 (IntAct/BioGRID/HPRD) [PMID 16713569]; TXNDC11 (IntAct/BioGRID/HPRD) [PMID 16713569]; USHBP1 (IntAct/BioGRID/HPRD) [PMID 16713569]; VSNL1 (IntAct/BioGRID/HPRD) [PMID 16713569]; ZNRF3 (IntAct/BioGRID/HPRD) [PMID 16713569].